microRNA set: canonical inflammasome complex assembly (GO:0140632)
Species: Homo sapiens
Database: miEAA, GO Annotations indirect mature

microRNAs (2):
hsa-miR-124-3p hsa-miR-26b-5p
